negative regulation of wound healing
Bos taurus, Gene Ontology annotations

Any process that decreases the rate, frequency, or extent of the series of events that restore integrity to a damaged tissue, following an injury.

Identifier: GO:0061045
Parent terms: is a negative regulation of response to external stimulus; is a regulation of wound healing; is a negative regulation of response to wounding
Regulates: negatively regulates wound healing
Child terms with annotated genes: negative regulation of blood coagulation (28); negative regulation of skeletal muscle tissue regeneration (1); negative regulation of vascular wound healing (2); negative regulation of wound healing, spreading of epidermal cells (2)
Aspect: biological process
Evidence codes: IEA electronic annotation

Genes annotated directly: involved in, IEA (8):
ALOX5, FGF2, CD109, MMRN1, AJAP1, SMAD3, WNT4, EPPK1

Further genes annotated to more specific terms (31):
GP1BA FGG TFPI PROC F11 ABHD17A PLG SERPINB10 PDGFA PHLDB2 ADAMTS18 SH2B3 CD9 FIGNL2 KNG1 ALOX12 PLAU TMX1 PRKG1 APOE A0AAF6ZA83 PRKCD APOH KLKB1 A0A3Q1MBI9
SERPINE1 FGA F12 SERPINE2 CPB2 P00974
